microRNA set: GO0007346 regulation of mitotic cell cycle
Species: Homo sapiens
Database: miEAA, miRWalk GO mature

microRNAs (71):
hsa-miR-217-5p, hsa-miR-320a-3p, hsa-miR-33a-5p, hsa-miR-324-5p, hsa-miR-92a-3p, hsa-miR-877-3p, hsa-miR-99a-5p, hsa-miR-106b-5p, hsa-miR-182-5p, hsa-miR-181a-5p, hsa-let-7a-5p, hsa-miR-24-3p, hsa-miR-1-3p, hsa-miR-138-5p, hsa-miR-10a-5p, hsa-miR-17-5p, hsa-miR-1227-3p, hsa-miR-215-5p, hsa-miR-155-5p, hsa-miR-100-5p, hsa-miR-92a-1-5p, hsa-miR-101-3p, hsa-miR-181b-5p, hsa-miR-590-3p, hsa-miR-449b-5p,
hsa-miR-20a-5p, hsa-let-7c-5p, hsa-miR-193b-3p, hsa-miR-30a-5p, hsa-miR-216a-5p, hsa-miR-26b-5p, hsa-miR-675-5p, hsa-miR-34a-5p, hsa-miR-744-5p, hsa-miR-361-5p, hsa-miR-28-5p, hsa-miR-151a-3p, hsa-miR-9-5p, hsa-miR-149-5p, hsa-miR-16-5p, hsa-miR-212-3p, hsa-miR-197-3p, hsa-miR-335-5p, hsa-miR-331-3p, hsa-miR-449a, hsa-miR-877-5p, hsa-let-7b-5p, hsa-miR-940, hsa-miR-26a-5p, hsa-miR-199a-5p,
hsa-miR-455-3p, hsa-miR-7-5p, hsa-miR-106a-5p, hsa-miR-340-5p, hsa-miR-128-3p, hsa-miR-615-3p, hsa-miR-671-5p, hsa-miR-124-3p, hsa-miR-10b-5p, hsa-miR-32-5p, hsa-miR-423-5p, hsa-miR-1307-3p, hsa-miR-181c-5p, hsa-miR-130b-3p, hsa-miR-21-5p, hsa-miR-23b-3p, hsa-miR-132-3p, hsa-miR-874-3p, hsa-let-7e-5p, hsa-miR-192-5p, hsa-miR-93-5p
